GO term: pectin biosynthetic process
Species: Arabidopsis thaliana
Database: Gene Ontology annotations
Description: The chemical reactions and pathways resulting in the formation of pectin, a polymer containing a backbone of alpha-1,4-linked D-galacturonic acid residues.
Identifier: GO:0045489
Synonyms: pectin anabolism; pectin biosynthesis; pectin formation; pectin synthesis
Parent terms: is a polysaccharide biosynthetic process; is a pectin metabolic process
Child terms with annotated genes: mucilage pectin biosynthetic process (11); cell wall pectin biosynthetic process (17)
Aspect: biological process
Evidence codes: IBA biological aspect of ancestor; IDA direct assay; IEA electronic annotation; IGI genetic interaction; IMP mutant phenotype

Genes annotated directly (11):
- AT4G30260 (Integral membrane Yip1 family protein): involved in, IMP PMID:23832588
- QUA1 (Nucleotide-diphospho-sugar transferases superfamily protein): acts upstream of or within, IMP PMID:12368506 | involved in, IEA
- AT4G32460 (choice-of-anchor C domain protein, putative (Protein of unknown function, DUF642)): acts upstream of or within, IMP PMID:29137987
- AT5G06700 (trichome birefringence-like protein (DUF828)): acts upstream of or within, IMP PMID:20388664
- AT3G49720 (uncharacterized protein): acts upstream of or within, IGI with CGR3 PMID:25704846 | involved in, IBA; IEA
- GALS1 (glycosyltransferase family protein (DUF23)): acts upstream of or within, IDA PMID:23243126
- XGD1 (xylogalacturonan deficient 1): acts upstream of or within, IMP PMID:18460606
- AT2G18840 (Integral membrane Yip1 family protein): involved in, IMP PMID:23832588
- CGR3 (uncharacterized protein): acts upstream of or within, IGI with AT3G49720 PMID:25704846 | involved in, IBA; IEA
- TBL3 (trichome birefringence-like protein (DUF828)): acts upstream of or within, IMP PMID:20388664
- ARAD1 (Exostosin family protein): acts upstream of or within, IMP PMID:16377743

Genes annotated directly: involved in, IEA (32):
- AT1G14020 (O-fucosyltransferase family protein)
- AT1G28240 (strawberry notch protein (DUF616))
- AT2G03280 (O-fucosyltransferase family protein)
- AT3G02250 (O-fucosyltransferase family protein)
- AT3G26370 (O-fucosyltransferase family protein)
- AT5G15740 (O-fucosyltransferase family protein)
- GATL10 (galacturonosyltransferase-like 10)
- GATL2 (galacturonosyltransferase-like 2)
- GATL3 (galacturonosyltransferase-like 3)
- GATL4 (galacturonosyltransferase-like 4)
- GATL5 (galacturonosyltransferase 5)
- GATL6 (galacturonosyltransferase 6)
- GATL7 (galacturonosyltransferase-like 7)
- GAUT1 (galacturonosyltransferase 1)
- GAUT10 (galacturonosyltransferase 10)
- GAUT11 (galacturonosyltransferase 11)
- GAUT12 (galacturonosyltransferase 12)
- GAUT13 (galacturonosyltransferase 13)
- GAUT14 (galacturonosyltransferase 14)
- GAUT15 (galacturonosyltransferase 15)
- GAUT2 (galacturonosyltransferase-like protein)
- GAUT3 (galacturonosyltransferase 3)
- GAUT4 (galacturonosyltransferase 4)
- GAUT6 (galacturonosyltransferase 6)
- GAUT7 (galacturonosyltransferase 7)
- GAUT9 (galacturonosyltransferase 9)
- LGT5 (los glycosyltransferase 5)
- LGT8 (glucosyl transferase family 8)
- LGT9 (Nucleotide-diphospho-sugar transferases superfamily protein)
- PARVUS (Nucleotide-diphospho-sugar transferases superfamily protein)
- QUA3 (S-adenosyl-L-methionine-dependent methyltransferases superfamily protein)
- TSD2 (S-adenosyl-L-methionine-dependent methyltransferases superfamily protein)

Further genes annotated to more specific terms (17):
- AT1G76880 (Duplicated homeodomain-like superfamily protein)
- AT2G32580 (transmembrane protein, putative (DUF1068))
- AT2G47670 (Plant invertase/pectin methylesterase inhibitor superfamily protein)
- AT3G62820 (Plant invertase/pectin methylesterase inhibitor superfamily protein)
- AT4G28370 (RING/U-box superfamily protein)
- AT5G49180 (Plant invertase/pectin methylesterase inhibitor superfamily)
- AtkdsA1 (Aldolase-type TIM barrel family protein)
- ATKDSA2 (Aldolase superfamily protein)
- IRX14 (Nucleotide-diphospho-sugar transferases superfamily protein)
- LUH (LEUNIG-like protein)
- MGP4 (Nucleotide-diphospho-sugar transferase family protein)
- MSR1 (O-fucosyltransferase family protein)
- MSR2 (O-fucosyltransferase family protein)
- RGXT1 (rhamnogalacturonan xylosyltransferase 1)
- RGXT2 (rhamnogalacturonan xylosyltransferase 2)
- RGXT3 (RhamnoGalacturonan specific Xylosyltransferase 1)
- RWP1 (HXXXD-type acyl-transferase family protein)
